Organism: Xenopus laevis
Source: Gene Ontology annotations
Aspect: molecular function
Evidence codes: ISS sequence or structural similarity

Genes annotated directly (1):
- brf2.S (BRF2 general transcription factor IIIB subunit S homeolog): enables, ISS

GO term: RNA polymerase III type 3 promoter sequence-specific DNA binding
Binding to a sequence of DNA that is a part of a type 3 promoter that controls transcription by RNA polymerase III (Pol III). A type 3 Pol III promoter is composed of elements upstream of the transcription start site, including a TATA box. The human U6 snRNA gene has a type 3 promoter. Type 3 Pol III promoters have not been observed in S. cerevisiae.
Identifier: GO:0001006
Parent terms: is a RNA polymerase III cis-regulatory region sequence-specific DNA binding
